Organism: Homo sapiens
Source: singleCellBase
Tissue: Thymus

Markers, PMID 31604687 (2):
- CDH5 (cadherin 5)
- PECAM1 (platelet and endothelial cell adhesion molecule 1)

Cell type: Endothelial cells, Thymus
Papers: Single-Cell RNA Sequencing Resolves Spatiotemporal Development of Pre-thymic Lymphoid Progenitors and Thymus Organogenesis in Human Embryos
